photosensitive trichothiodystrophy 1
Xenopus tropicalis, Alliance of Genome Resources disease annotations

A photosensitive trichothiodystrophy that has material basis in homozygous or compound heterozygous mutation in the ERCC2 gene on chromosome 19q13.32.

Identifier: DOID:0111873
Synonyms: Congenital Ichthyosis with Trichothiodystrophy; ICHTHYOSIFORM ERYTHRODERMA WITH HAIR ABNORMALITY AND MENTAL AND GROWTH RETARDATION; trichothiodystrophy type 1; TTD1; TTDP
Parent terms: is a autosomal recessive disease; is a intellectual disability; is a ichthyosis; is a ectodermal dysplasia; is a photosensitive trichothiodystrophy; is a nail disease; is a hair disease
Evidence codes: IEA electronic annotation

Associated genes (1):
- ercc2 (excision repair cross-complementation group 2): implicated via orthology, IEA based on ERCC2 (Hsa)
